Organism: Canis lupus familiaris
Source: Gene Ontology annotations
Aspect: molecular function
Evidence codes: IEA electronic annotation

Genes annotated directly (1):
- BRD2 (bromodomain containing 2): enables, IEA

GO term: histone H4K12ac reader activity
A histone reader that recognizes a histone H4 acetylated at lysine 12.
Identifier: GO:0140011
Parent terms: is a histone H4 reader activity
